Relations of Homo sapiens CETN1 in curated interaction databases, through Pathway Commons

CETN1 interacts with BCKDK (IntAct/BioGRID) [PMID 28514442, 33961781]; BRCA1 (BioGRID) [PMID 22833046]; CALM1 (BioGRID) [PMID 16760425]; CALM2 (IntAct/BioGRID) [PMID 16760425, 18694559]; CALM3 (BioGRID) [PMID 16760425]; CALN1 (BioGRID) [PMID 33961781]; CCDC191 (IntAct/BioGRID) [PMID 28514442, 33961781]; CCHCR1 (IntAct/BioGRID) [PMID 28514442, 33961781]; CCNE1 (BioGRID) [PMID 15514162]; CCP110 (IntAct/BioGRID) [PMID 16760425, 18694559]; CEP135 (BioGRID) [PMID 32060285]; CEP152 (BioGRID) [PMID 32060285]; CEP164 (BioGRID) [PMID 32060285]; CEP192 (BioGRID) [PMID 32060285]; CEP290 (IntAct) [PMID 18694559]; CEP295 (BioGRID) [PMID 32060285]; CEP44 (BioGRID) [PMID 32060285]; CETN2 (IntAct/BioGRID) [PMID 28514442, 33961781]; CETN3 (IntAct/BioGRID) [PMID 28514442, 33961781]; CRABP1 (IntAct/BioGRID) [PMID 28514442, 33961781]; CTU1 (IntAct/BioGRID) [PMID 28514442, 33961781]; CUL7 (IntAct/BioGRID) [PMID 28514442, 33961781]; DNAAF4 (IntAct/BioGRID) [PMID 28514442, 33961781]; DNAH14 (IntAct/BioGRID) [PMID 28514442, 33961781]; EFCAB11 (IntAct/BioGRID) [PMID 28514442, 33961781].
CETN1 interacts with ENY2 (BioGRID) [PMID 33961781]; FBXO16 (IntAct/BioGRID) [PMID 28514442, 33961781]; FBXO45 (BioGRID) [PMID 33961781]; FBXW8 (IntAct/BioGRID) [PMID 28514442]; FOCAD (BioGRID) [PMID 31473790]; H2AX (IntAct/BioGRID) [PMID 28514442, 33961781]; HOOK2 (BioGRID) [PMID 33961781]; KIF1A (IntAct/BioGRID) [PMID 28514442, 33961781]; KIF1B (IntAct/BioGRID) [PMID 28514442, 33961781]; LDB1 (IntAct/BioGRID) [PMID 28514442, 33961781]; LHX4 (IntAct/BioGRID) [PMID 28514442, 33961781]; MCM3AP (IntAct/BioGRID) [PMID 28514442, 33961781]; MYCBP2 (IntAct/BioGRID) [PMID 28514442, 33961781]; PARP1 (BioGRID) [PMID 24140708]; PARP2 (IntAct/BioGRID) [PMID 28514442, 33961781]; PCID2 (IntAct/BioGRID) [PMID 28514442, 33961781]; PCM1 (BioGRID) [PMID 33961781]; PCNT (BioGRID) [PMID 32060285]; PDF (IntAct/BioGRID) [PMID 28514442, 33961781]; PKN2 (IntAct/BioGRID) [PMID 28514442, 33961781]; POC5 (IntAct/BioGRID) [PMID 25416956, 28514442, 29892012, 31515488, 32296183, 33961781]; PPIP5K2 (IntAct/BioGRID) [PMID 28514442, 33961781]; PRKACA (HPRD) [PMID 11279195]; RET (BioGRID) [PMID 33961781]; SF3B2 (BioGRID) [PMID 33961781].
CETN1 interacts with SFI1 (IntAct/BioGRID) [PMID 28514442, 33961781]; SGSM1 (IntAct/BioGRID) [PMID 25416956, 28514442, 31515488, 32296183, 33961781]; SGSM2 (IntAct/BioGRID) [PMID 28514442, 33961781]; SH3BP4 (IntAct/BioGRID) [PMID 28514442, 33961781]; SPRYD3 (IntAct/BioGRID) [PMID 28514442, 33961781]; SUPT16H (IntAct/BioGRID) [PMID 28514442, 33961781]; TBCCD1 (IntAct) [PMID 20168327]; TDP1 (IntAct/BioGRID) [PMID 28514442, 33961781]; TTF2 (IntAct/BioGRID) [PMID 28514442, 33961781]; TUBG1 (BioGRID) [PMID 32060285]; TWIST1 (IntAct/BioGRID) [PMID 28514442, 33961781]; USP44 (BioGRID) [PMID 32076268]; USP49 (IntAct/BioGRID) [PMID 19615732]; XPC (IntAct/BioGRID) [PMID 28514442, 33961781]; ZBTB21 (IntAct/BioGRID) [PMID 28514442, 33961781]; ZFAND5 (IntAct/BioGRID) [PMID 28514442, 33961781].